Organism: Homo sapiens
Source: Alliance of Genome Resources disease annotations
Evidence codes: IEA electronic annotation

Associated genes (1):
- NOS3 (nitric oxide synthase 3): marker via orthology, IEA based on Nos3 (Rno)

Disease: gastroparesis
Chronic delayed gastric emptying. Gastroparesis may be caused by motor dysfunction or paralysis of STOMACH muscles or may be associated with other systemic diseases such as DIABETES MELLITUS.
Identifier: DOID:11914
Synonyms: gastric atonia; gastric stasis; gastroparalysis; gastropareses; gastroparesis syndrome
Parent terms: is a functional gastric disease; is a stomach disease; is a Paralysis
